GO term: regulation of vascular permeability
Species: Xenopus laevis
Database: Gene Ontology annotations
Description: Any process that modulates the extent to which blood vessels can be pervaded by fluid.
Identifier: GO:0043114
Parent terms: is a vascular process in circulatory system; is a regulation of biological quality; part of blood circulation
Aspect: biological process
Evidence codes: IEA electronic annotation

Genes annotated directly (2):
- hrh1.L (histamine receptor H1 L homeolog): acts upstream of or within, IEA
- hrh1.S (histamine receptor H1 S homeolog): acts upstream of or within, IEA
